CHEMBL2164354
Homo sapiens, Probes & Drugs

Targets (7):
- ADRA1A (adrenoceptor alpha 1A): biochemical pActivity 7.41
- ADRA1B (adrenoceptor alpha 1B): biochemical pActivity 6.53
- DRD4 (dopamine receptor D4): biochemical pActivity 7.26; cellular pActivity 6.42
- HTR1A (5-hydroxytryptamine receptor 1A): biochemical pActivity 9.16; cellular pActivity 9.29
- HTR2A (5-hydroxytryptamine receptor 2A): biochemical pActivity 7.27
- HTR2B (5-hydroxytryptamine receptor 2B): biochemical pActivity 6.98
- HTR7 (5-hydroxytryptamine receptor 7): biochemical pActivity 7.22
